biotinidase activity
Xenopus tropicalis, Gene Ontology annotations

Catalysis of the reaction: biotin amide + H2O = biotin + NH3.

Identifier: GO:0047708
Parent terms: is a hydrolase activity, acting on carbon-nitrogen (but not peptide) bonds, in linear amides
Aspect: molecular function
Evidence codes: IBA biological aspect of ancestor; IEA electronic annotation

Genes annotated directly (1):
- btd (biotinidase): enables, IEA; IBA
